# ATN-1

Organism: Homo sapiens
Source: Harmonizome dataset COSMIC Cell Line Gene Mutation Profiles
Set type: cell line
Association: gene-cell line associations by mutation of gene in cell line
Measurement: gene mutation by data aggregation

A immortal human blood cell line cell that has the characteristics: Adult T-cell leukemia. HTLV-1 pro-virus DNA(+). (Cell Line Ontology, CLO_0050985)

Genes (624):
AASS ABCA8 ABCA9 ABCB11 ABCG2 ABI3BP ACACB ACAP1 ACSM1 ACTG1 ADAMTS14 ADCY3 ADCY4 ADCY8 ADCY9 ADGRF3 ADPRHL1 ADRB2 AFDN AGAP7P AGRN AHNAK2 AKAP6 AKR1C4 ALCAM
ALK ALMS1 ALPG ALPK1 ALPK2 ALS2 ANK2 ANK3 ANKIB1 ANKMY1 ANKRD30A ANO2 AP2A1 AP4E1 APC ARAP1 ARFGEF3 ARHGAP1 ARHGAP21 ARHGEF10L ARHGEF19 ASPH ASXL3 ATP11A ATP2C1
ATP8B1 ATXN2 AUH AUTS2 AXL B4GALNT4 BAHCC1 BAZ2A BBS2 BCL2L10 BCL9L BCLAF1 BEND3 BICDL2 BNC2 BOC BRD3 BRD7 BSPRY BTD BUD23 C1QTNF8 C1S C6 CACNA1C
CACNA1I CACNA1S CADPS2 CAGE1 CAPN1 CAPN12 CASZ1 CC2D1A CCDC157 CCDC175 CCDC57 CCDC85A CCDC9 CCL18 CCNI CDC16 CDCP1 CDH17 CDH18 CDH23 CDH8 CDH9 CDHR3 CDKN2A CDX4
CDYL CEBPD CELA3B CELSR2 CELSR3 CFHR2 CGNL1 CHFR CHIA CHTF18 CKMT1B CLCN3 CLCNKB CNPPD1 CNR2 COCH COL17A1 COL6A3 COMMD9 CPA6 CPAMD8 CPZ CR2 CRYGA CSMD3
CTTN CYP21A2 CYP3A5 CYTL1 DACT2 DCAF11 DCAF12L1 DCDC2 DCSTAMP DDX56 DENND2A DGKZ DHX36 DHX37 DIDO1 DIP2A DISP1 DMBT1 DMD DMXL2 DNAH10 DNAH11 DNAH17 DNAJC18 DOCK10
DOCK6 DOCK7 DOCK8 DOP1B DPH2 DSCC1 DST DTHD1 DZIP1 ECPAS EEF1A2 EEIG2 EFCAB7 EFCAB8 EHD2 EIF3A ELANE ELAVL2 ENTPD7 EPB41L5 EPHA3 EPHA5 EPHX4 ERCC4 ERN2
ESYT1 EVPL EXD3 EXOSC9 EXPH5 EXT2 EYA3 F13A1 FAM133A FAM20C FAT3 FAT4 FBLN2 FBN1 FBN2 FBP2 FBXW4 FBXW9 FCGBP FCGRT FHIP1A FHIP1B FIBCD1 FIG4 FIGN
FITM1 FLG FREM2 FRG2C FRMD4A FRRS1 FSD2 FSTL3 FSTL4 FSTL5 FYCO1 GAB1 GAB3 GALNT10 GALNT5 GARS1 GATA3 GBP3 GC GCKR GDAP1 GGA1 GIMAP7 GJA8 GJB4
GJD4 GLI2 GLRA4 GNE GOLGA8CP GPAT2 GPR149 GPR158 GREB1L GRM8 GSDMC GUCA1A HARS2 HDAC7 HDLBP HEG1 HFM1 HLA-C HMCN1 HMGCR HNF4A HNRNPA2B1 HOXB3 HSD17B8 HSPG2
HTN1 HTR3D HTRA1 ICOSLG IFIT3 IFNG IFT57 IKBIP IL17RC IL21R IMPDH2 INSC INTS1 IQCN IRAK4 ISG20 ITGA5 ITK ITPA KANK2 KANK4 KAT5 KATNIP KCNJ5 KCNK4
KCNMA1 KCNT1 KDM6B KHDC1L KHSRP KIF18B KIF4A KIR3DL1 KIRREL3 KLC4 KLF3 KLHL17 KLHL20 KMT2C KMT2D KMT2E KRR1 KRT14 KRT75 KRT81 KRTAP10-6 KRTAP9-2 KTI12 KYNU LAG3
LDB3 LEPR LILRA2 LILRB1 LILRB2 LIPK LLGL1 LONP1 LOXL4 LRBA LRIT2 LRP1 LRRC47 LRRC4B LRRCC1 LRRK1 LTBP2 LTBR LYZL2 MAB21L3 MACF1 MAGI2 MCPH1 MEIS1 MEP1A
MICALL2 MIER2 MINDY3 MINDY4 MKLN1 MME MMP7 MNMIP1 MRC2 MROH2A MSX1 MTMR12 MTSS2 MTUS2 MUC12 MUC15 MUC16 MUC4 MUC5AC MUC5B MUC6 MYBPHL MYH13 MYH6 MYH8
MYH9 MYLK MYO10 MYO16 MYO18A MYO3A MYO5B MYO6 MYOCD MYOM2 NAALADL2 NACA NAPEPLD NAXE NBPF12 NCAM2 NCAPH2 NCKIPSD NCOR2 NDC1 NDUFV2 NFASC NFRKB NHLRC3 NKIRAS2
NLRP7 NOBOX NOTCH1 NOTCH2 NRP1 NUDT6 NUP155 NUP210 NUP62CL OAS3 ODAD3 OGFR OR10J5 OR10V1 OR2S2 OR2T27 OR4A15 OR5L2 OR6B2 ORC3 ORC5 OTX2 P2RY10 PAPSS2 PARD3
PATJ PCDHB2 PCDHB3 PCMTD1 PDIA2 PDLIM5 PER1 PEX7 PHKG1 PICALM PIGQ PIPOX PKHD1L1 PKP2 PLCL1 PLEC PLEKHG4B PLTP PNMA8B POM121 POSTN POTEA PPARGC1A PPFIA4 PPL
PRAM1 PRAMEF2 PRC1 PRDM1 PRDM9 PREX2 PRKCB PRKCQ PRMT7 PROM1 PRRC2A PSG1 PSG6 PSMA8 PTCH1 PTGDR PTPN13 PTPRB PTPRG PTPRN2 PTPRZ1 PYGB QPRT R3HDM1 RACK1
RASA1 RASAL2 RASSF9 RAVER1 RBCK1 RBP3 RCC1 RECQL4 RELT RETREG1 RHOG RIF1 RIMBP3 RIPK4 RIPOR1 RMI1 RNLS ROBO2 ROBO4 ROR2 ROS1 RP1L1 RPGRIP1 RPL38 RPRD1A
RPS26P3 RPTOR RRP7A RSPH9 RTTN RYR2 SACK1H SAMD9L SAXO1 SBF2 SBNO2 SCAF11 SCARB2 SCN2A SCN3B SCUBE2 SEC16A SEMA3C SEMA4F SETD1B SH3BP4 SH3TC1 SHANK2 SIGIRR SIGLEC5
SIGLEC8 SLC13A5 SLC17A4 SLC22A17 SLC22A7 SLC25A41 SLC2A1 SLC30A9 SLC35G5 SLC38A12 SLC39A5 SLC4A2 SLC5A11 SLC6A11 SLC6A18 SLC9A4 SLCO2A1 SLITRK4 SMARCA5 SMARCC1 SMG7 SMPD2 SMPD3 SNAPC4 SNX13
SNX29P1 SNX29P2 SOS1 SOX17 SPAG17 SPATA31F1 SPATC1 SPDYE1 SPECC1 SPEN SPIN1 SPTA1 SSTR4 STAU2 STIL SYCP3 SYF2 SYNE2 TAF2 TBR1 TET2 TG TGM7 TIGD2 TLE3
TMCO6 TMEFF1 TMEM119 TMEM131 TMEM175 TMEM218 TMEM67 TMEM97 TMOD2 TMPRSS5 TNC TNFRSF17 TNFRSF21 TNK1 TNS1 TP53 TPRN TPTE TRIM24 TRIM49B TRIM64B TRIP11 TRMT10A TRPC7 TRPM3
TRPM5 TRPM8 TSHB TSPAN3 TTC21B TTF1 TTN TUBGCP6 UBXN4 UNC80 USH1C USO1 USP13 USP28 USP34 USP35 USP48 VAV2 VCAN VN2R1P WAC WDFY4 WDR33 WDR72 WSCD1
WWOX XIAP ZACN ZBTB11 ZC3H7B ZFHX2 ZFP64 ZIC5 ZKSCAN2 ZNF143 ZNF175 ZNF217 ZNF229 ZNF257 ZNF28 ZNF462 ZNF510 ZNF594 ZNF737 ZNF790 ZNF791 ZNF99 ZXDB ZZEF1
